GO term: RIG-I signaling pathway
Species: Homo sapiens
Database: Gene Ontology annotations
Description: The series of molecular signals initiated by the binding ssRNA or dsRNA from another organism to the cytoplasmic pattern recognition receptor (PRR) RIG-1 (also known as DDX58). RIG-I detects RNA synthesized during viral replication or shed by non-viral pathogens, and triggers a signaling pathway to protect the host against infection, for example by inducing the expression of cytokines.
Identifier: GO:0039529
Synonyms: DDX58 signaling pathway; retinoic acid inducible gene I signaling pathway; RIG-I signalling pathway; RIG-I-like receptor (RLR) signaling pathway; RIG-like helicase signaling pathway; RIG-like receptor signaling pathway
Parent terms: is a cytoplasmic pattern recognition receptor signaling pathway
Aspect: biological process
Evidence codes: IDA direct assay; IEA electronic annotation; IMP mutant phenotype

Genes annotated directly (6):
- CLPB (ClpB family mitochondrial disaggregase): involved in, IDA PMID:31522117
- OAS3 (2'-5'-oligoadenylate synthetase 3): involved in, IMP (occurs in macrophage; part of defense response to virus) PMID:30078389
- PHB1 (prohibitin 1): involved in, IDA PMID:31522117; IEA
- PHB2 (prohibitin 2): involved in, IDA PMID:31522117; IEA
- RIGI (RNA sensor RIG-I): involved in, IMP PMID:19211564; IDA PMID:28469175
- RNF135 (ring finger protein 135): involved in, IDA PMID:23950712; IMP PMID:28469175; IMP PMID:31006531; IEA

Shown not to apply (1):
- TRIM25 (tripartite motif containing 25): involved in, IMP PMID:31006531
